increased beta-alanine level
Mus musculus, Mouse Genome Informatics, Mammalian Phenotype annotations of single-gene genotypes

increase in the amount of beta-alanine (3-aminopropanoic acid), an achiral amino acid and an isomer of alanine; it occurs free (e.g. in brain) and in combination (e.g. in pantothenate) but it is not a constituent of proteins

Identifier: MP:0030730
Parent terms: is a increased amino acid level; is a abnormal beta-alanine level

Genes whose perturbation gives this phenotype (1):
- Aldh5a1 (aldhehyde dehydrogenase family 5, subfamily A1): Aldh5a1<tm1Kmg>/Aldh5a1<tm1Kmg> PMID:12067239
